Organism: Bos taurus
Source: Gene Ontology annotations
Aspect: molecular function
Evidence codes: IBA biological aspect of ancestor; IEA electronic annotation; ISS sequence or structural similarity

Genes annotated directly (5):
- MRAP: enables, IBA
- MRAP2: enables, IEA
- ASIP (agouti signaling protein): enables, ISS
- POMC (proopiomelanocortin): enables, IEA
- AGRP (agouti related neuropeptide): enables, IBA

GO term: type 1 melanocortin receptor binding
Binding to a type 1 melanocortin receptor.
Identifier: GO:0070996
Parent terms: is a melanocortin receptor binding
